Organism: Homo sapiens
Source: DisGeNET, all sources
Class: Finding

Score 0.1 to 0.3 (53):
ALDOB, ATP7B, BLK, CEL, CLCN5, COX6B1, COX8A, COX10, CTNS, EHHADH, ETFA, ETFB, ETFDH, GATA6, GCK, GYS2, HNF4A, INS, PDX1, ITGAD, KCNJ11, LMNA, MT-TN, MT-TS1, NEUROD1,
PAX4, PLAGL1, SCO1, SLC2A2, SLC5A1, SLC5A2, SLC34A1, STAT3, ABCC8, HNF1A, HNF1B, TCF7L2, KLF11, EIF2AK3, N4BP1, FASTKD2, FAN1, APPL1, TACO1, HYMAI, COA8, COX14, COX20, NSMCE2, ZFP57,
CERKL, SLC16A12, PET100

Disease: Glycosuria
UMLS: C0017979
